Organism: Homo sapiens
Source: miEAA, GO Annotations indirect mature

microRNAs (102):
- hsa-let-7a-5p
- hsa-let-7b-5p
- hsa-let-7c-5p
- hsa-miR-1-3p
- hsa-miR-100-5p
- hsa-miR-10a-5p
- hsa-miR-10b-5p
- hsa-miR-124-3p
- hsa-miR-1253
- hsa-miR-126-3p
- hsa-miR-1260b
- hsa-miR-1264
- hsa-miR-1285-3p
- hsa-miR-1293
- hsa-miR-1343-3p
- hsa-miR-138-2-3p
- hsa-miR-140-5p
- hsa-miR-145-5p
- hsa-miR-146a-5p
- hsa-miR-146b-5p
- hsa-miR-148a-3p
- hsa-miR-148b-3p
- hsa-miR-149-5p
- hsa-miR-152-3p
- hsa-miR-155-5p
- hsa-miR-16-5p
- hsa-miR-17-5p
- hsa-miR-181a-5p
- hsa-miR-185-5p
- hsa-miR-18a-5p
- hsa-miR-191-5p
- hsa-miR-193b-3p
- hsa-miR-19a-3p
- hsa-miR-19b-3p
- hsa-miR-200a-3p
- hsa-miR-200b-3p
- hsa-miR-205-3p
- hsa-miR-20a-5p
- hsa-miR-21-5p
- hsa-miR-2115-5p
- hsa-miR-217-5p
- hsa-miR-218-5p
- hsa-miR-221-3p
- hsa-miR-222-3p
- hsa-miR-26a-5p
- hsa-miR-29a-3p
- hsa-miR-29b-3p
- hsa-miR-301b-3p
- hsa-miR-30a-5p
- hsa-miR-30b-5p
- hsa-miR-30c-5p
- hsa-miR-3187-5p
- hsa-miR-335-5p
- hsa-miR-339-5p
- hsa-miR-342-3p
- hsa-miR-34a-5p
- hsa-miR-3620-3p
- hsa-miR-363-5p
- hsa-miR-371a-5p
- hsa-miR-371b-5p
- hsa-miR-372-5p
- hsa-miR-373-5p
- hsa-miR-377-3p
- hsa-miR-429
- hsa-miR-4292
- hsa-miR-4421
- hsa-miR-4483
- hsa-miR-4793-3p
- hsa-miR-484
- hsa-miR-504-5p
- hsa-miR-505-3p
- hsa-miR-5189-5p
- hsa-miR-5195-3p
- hsa-miR-548q
- hsa-miR-5699-3p
- hsa-miR-607
- hsa-miR-6076
- hsa-miR-612
- hsa-miR-615-3p
- hsa-miR-616-5p
- hsa-miR-6745
- hsa-miR-6756-5p
- hsa-miR-6766-5p
- hsa-miR-6770-5p
- hsa-miR-6782-5p
- hsa-miR-6783-3p
- hsa-miR-6791-5p
- hsa-miR-6797-3p
- hsa-miR-6802-3p
- hsa-miR-6815-3p
- hsa-miR-6832-3p
- hsa-miR-6860
- hsa-miR-6865-3p
- hsa-miR-6895-3p
- hsa-miR-7-5p
- hsa-miR-769-5p
- hsa-miR-7703
- hsa-miR-877-3p
- hsa-miR-9-5p
- hsa-miR-92a-3p
- hsa-miR-935
- hsa-miR-939-3p

microRNA set: negative regulation of gene expression via CpG island methylation (GO:0044027)
